# G protein-coupled receptor signaling pathway

Organism: Macaca mulatta
Source: Gene Ontology annotations
Aspect: biological process
Evidence codes: IBA biological aspect of ancestor; IEA electronic annotation; ISS sequence or structural similarity

The series of molecular signals initiated by a ligand binding to its receptor, in which the activated receptor promotes the exchange of GDP for GTP on the alpha-subunit of an associated heterotrimeric G-protein complex. The GTP-bound activated alpha-G-protein then dissociates from the beta- and gamma-subunits to further transmit the signal within the cell. The pathway begins with receptor-ligand interaction, and ends with regulation of a downstream cellular process. The pathway can start from the plasma membrane, Golgi or nuclear membrane.

Genes annotated directly (6):
- AKR1C1 (aldo-keto reductase family 1, member C1 (dihydrodiol dehydrogenase 1; 20-alpha (3-alpha)-hydroxysteroid dehydrogenase)): involved in, ISS
- CCL5 (C-C motif chemokine ligand 5): involved in, IEA; ISS
- CGA (glycoprotein hormones, alpha polypeptide): involved in, IBA; ISS
- CXCL10 (C-X-C motif chemokine ligand 10): involved in, IEA; ISS
- F2R (coagulation factor II thrombin receptor): involved in, IEA; ISS
- GPR15 (G protein-coupled receptor 15): involved in, IBA; IEA; ISS

Genes annotated directly: involved in, IEA; IBA (22):
ADGRB2, ADGRB3, ADGRE1, ADGRE2, ADGRE5, ADGRG1, ADGRG5, ADGRL1, ADGRL2, ADGRL3, ARHGEF1, ARHGEF12, CARTPT, GNG7, GPR142, GPR143, OPN3, P2RY10, RGS11, RGS6, RGS7, TAAR5

Genes annotated directly: involved in, IEA (532):
TAS2R39, GPR161, PTGIR, OR5AN1, OR12D2, LOC719279, OR4Q3, RIC8B, C5AR1, NMUR2, GPR146, ADORA2B, LOC709256, TAS1R1, CASR, S1PR3, LOC100426495, LOC106997573, EDNRA, LOC719903, HCRTR2, LOC695187, TAS2R5, HRH3, CMKLR1,
LPAR1, HTR1E, PRLHR, LOC100429367, DRD3, LOC705325, LOC718423, CXCR3, RAPGEF4, GPR61, HRH1, CELSR2, LOC713108, LOC106997833, LOC106999319, GPRC5B, ADRA1D, LOC710506, GRM4, TMIGD3, S1PR5, GNAL, LOC100428218, CELSR1, A0A1D5QVG6,
EDNRB, GNAQ, A0A1D5Q289, F2, TSHR, LPAR6, LOC106993357, ADRB2, OR4E2, C5AR2, ADORA3, ADGRV1, OR4D6, LOC699926, OR14J1, LOC100425929, GPR132, PTGER4, OR4N2, TAS2R1, LOC106993230, H9H3U7, OR51S1, HTR2A, OR10G7,
OR4N5, LOC708692, CHRM3, LOC699289, OR13A1, NPFFR2, PPAN, TAS2R60, LOC719964, LOC708343, CCRL2, LOC695321, LOC715199, LOC693777, UTS2R, S1PR1, TAS2R10, GIPR, LOC712405, FPR1, OR5V1, GPR173, OR10P1, CCR6, SSTR1,
RGS17, OR2A2, LOC709651, LOC707322, RXFP3, LOC700277, LOC699060, OR2Y1, GPR6, HCRTR1, LOC716482, NLRP6, NPSR1, OR4N4, OR10A6, LOC693513, LOC706443, LOC721445, DRD1, OR4K1, GRM5, GNA13, TM2D2, SLIT3, TAS1R3,
LOC707004, LOC719071, NPBWR1, LOC719970, CXCR5, VIPR1, A0A1I7Q488, LOC114672148, CYSLTR2, OR13C8, PTH, INSR, GRM7, NPY4R, CCR2, LOC100429300, CRHR2, LOC114674167, GPR4, LOC100426243, LOC715653, CCR5, TBXA2R, LHCGR, HTR1A,
ADRA1A, TAS2R9, LOC711440, TAS2R7, GPR162, A0A5F8AEG2, VIPR2, CNR2, FSHR, C3AR1, ADRB1, MCHR1, LOC694380, OPRK1, GPR37L1, OR51G2, LOC709324, H9H2Q7, LOC715023, RXFP4, CMKLR2, AGTR1, LOC695014, A0A5F7ZIF0, GPR65,
LOC114679271, CCR1, OR7E24, OR4K13, LOC708042, GNAT2, PTHLH, LOC100430416, LOC114674081, CCL21, SSTR2, GNGT2, GPR62, GPR139, TAS2R8, OR2J3, PTH1R, PTGER3, LOC716444, ADGRF1, CHRM4, OR4K5, ADGRF3, LOC705993, LOC106995615,
GPR26, OR4F15, OR51A4, LOC713982, TAS2R16, LGR4, RGS16, OR2A1, NCLN, LOC712843, HTR6, DRD5, GNA12, SCTR, HTR2B, AKAP13, LOC100430927, ADGRA3, LOC704388, LOC114672145, GPR12, LOC696703, GNAT1, LOC693892, OR7C1,
OR4D11, OR4F6, CHRM2, GPR180, CXCR6, LOC703727, OR1Q1, LOC705521, ADGRA1, HTR7, OR4K17, ADRB3, GCGR, TRHR, GPR149, OR52N4, LTB4R2, OR6X1, PTGDR, LOC699564, HTR5A, GNAI2, OR52I2, GPR37, GPR176,
ADGRA2, FPR3, GPR85, ADRA2A, A0A5F7ZTW3, A0A1D5Q4A5, LOC693643, TAS2R46, LOC698781, TACR3, GNAI3, CALCR, APOA1, LOC699905, LOC719896, GLP2R, LOC106997720, OR52M1, OPRM1, OPRD1, HRH2, LOC697549, ADRA2B, LOC708317, GPRC5A,
GPR157, OR12D3, NADSYN1, GRM3, GPR78, LOC706331, ADGRG6, MC3R, LOC106995866, OR2A25, CCR3, GNAT3, TAS2R3, F7GAL1, OR2W1, NPY1R, LOC100423708, LOC696485, KISS1R, LOC717274, RORB, OR7D4, GNA11, APOE, GRM8,
HTR4, FSHB, LOC709401, LOC709157, OR5F1, OR2B3, ADGRD1, PIK3CG, EDN1, ADGRF4, LOC106992648, F7GI60, A0A5F8AGU4, LOC718452, LOC709264, LOC100424541, LOC723064, PTGDR2, OR2F1, ADRA1B, TMEM145, LOC106992789, GPR156, LOC697921, OR1S1,
LOC697422, DRD4, GPR68, OR2H2, NTSR1, SSTR4, GRM6, LOC107000885, LOC717598, LOC694289, ACKR4, GNAO1, GABBR2, OR10A4, LOC721435, LGR5, RGS9, A0A1D5RJZ6, ACKR3, GPR153, OR6N1, LOC106995347, CNR1, CXCR4, P2RY1,
OR51B5, RGS3, LOC708663, CHRM5, SCN11A, GPR21, LTB4R, OR4D5, CCR8, LOC718437, GALR3, A0A5F7ZG07, LOC707611, GPR179, PTGFR, LOC698499, CYSLTR1, GNAI1, OR1M1, NTSR2, OR2D3, OR10Q1, GPR158, GPR82, GRM2,
LOC696462, LOC114677618, LOC706880, PTGER2, TAS2R41, LOC698909, LOC694161, GPRC5D, OR6M1, FPR2, SSTR3, HTR1B, S1PR4, LOC720269, LPAR3, CAV2, MTNR1A, OR1I1, LOC721914, NPY2R, OR52W1, LOC712235, LOC114675571, OR51M1, LPAR2,
LOC710167, GPR101, LOC707644, GRM1, LOC705681, CRHR1, NPY5R, S1PR2, SSTR5, GNA14, NPFFR1, TAS2R14, GNA15, GPR27, LOC721403, GPR84, GPR160, GABBR1, PTH2R, RAPGEF2, ACKR2, OR4A47, GALR1, LOC697706, RXFP1,
INPP5K, OR2AT4, HTR1D, GHRHR, RGS1, MCHR2, GNB5, INS, DRD2, HTR2C, GALR2, LOC106993371, CCKBR, LOC719922, GPR52, LOC713323, LOC694505, LOC106993363, OR4D2, HRH4, LOC702940, CXCR2, GPR83, CHRM1, A0A5F8A8T6,
OR4D9, MC1R, AREG, CCR10, ADGRF5, TAS2R42, LOC706439, CCR4, LOC106995331, GNG10, A0A1D5QEI1, LOC719948, HTR1F, OR6C4, RGS20, TM2D3, TACR1, GLP1R, ZNF219, OR10A7, TAS2R40, LOC706668, PTGER1, GNAZ, GPR119,
TAS2R4, TAS2R38, LOC719179, AGT, ADCYAP1R1, TAS1R2, LGR6, MC5R, GPBAR1, CCR7, DGKQ, A0A5F7ZIE0, OR10G9, GPR33, LOC706213, A0A5F8A3M1, F7FTR7, LOC715627, OR4S2, XCR1, LOC100425791, DNAJC25, CXCR1, ABCA1, ADORA2A,
LOC722007, OR5K1, CX3CR1, OPRL1, ZNF319, TAS2R13, RXFP2, OR2AG2, LOC106992372, GPRC5C, ADRA2C, TACR2, CCR9, LOC100425229, TM2D1, LOC713474, DACT3, OR4K2, LOC709025, MC4R, CALCRL, GPR3, OR51E2, LOC708440, OR7C2,
LOC114674105, CELSR3, OR1F1, OR4M1, LPAR5, NMUR1, GPRC6A

Genes annotated directly: involved in, IBA; IEA (133):
A0A5F7Z9C8, A0A5F7ZXW8, A0A5F8AKY3, A0A5F8ALS8, ACKR5, ADGRB1, ADGRG2, ADGRG3, ADGRG4, ADGRG7, ADGRL4, ADORA1, AGTR2, APLNR, ARHGEF11, AVPR1A, AVPR1B, AVPR2, BDKRB1, BDKRB2, BRS3, CCKAR, F2RL1, F2RL2, F2RL3,
F6SJW8, FFAR1, FFAR2, FFAR4, GHSR, GNG11, GNG12, GNG13, GNG2, GNG3, GNG4, GNG5, GNGT1, GNRHR, GNRHR2, GPER1, GPR141, GPR150, GPR151, GPR152, GPR17, GPR171, GPR174, GPR18, GPR183,
GPR19, GPR20, GPR22, GPR25, GPR31, GPR34, GPR35, GPR45, GPR50, GPR55, GPR63, GPR75, GPR87, GPR88, GRPR, HCAR1, LOC100426844, LOC100427103, LOC100429465, LOC106993236, LOC694543, LOC702145, LOC702712, LOC703304, LOC708732,
LOC714875, LOC715342, LOC715628, LOC715976, LPAR4, MAS1, MLNR, MRGPRD, MRGPRF, MRGPRG, MRGPRX1, MRGPRX2, MRGPRX3, MRGPRX4, NMBR, NPB, NPW, OPN1LW, OPN1MW, OPN1SW, OPN4, OPN5, OR5AP2, OR5D14, OR5I1,
OR5L1, OR5M9, OR8B4, OR8B8, OR8G5, OR8H3, OR8I2, OR8K1, OR9I1, OXER1, OXGR1, OXTR, P2RY12, P2RY13, P2RY14, P2RY2, P2RY4, P2RY6, P2RY8, PIK3R6, PROKR1, PROKR2, PTAFR, QRFPR, RGR,
RHO, RIC8A, RRH, SUCNR1, TAAR1, TAAR2, TAAR3, TAAR4

Genes annotated directly: involved in, IBA (27):
RGS9BP, GNB2, GAST, PREX1, PLCB2, TSHB, PLCB3, KISS1, TPRA1, ADGRD2, DEPTOR, GNB1, RAMP2, GNB3, A0A5F7ZQN0, RAMP3, PLCE1, PLCB1, PIK3R5, GNB4, PREX2, GPHB5, RGS7BP, TAFA5, RAMP1,
PRLH, GRK2

Further genes annotated to more specific terms (195):
A0A5F7Z834, A0A5F7ZV16, A0A5F7ZY49, ACE, ACKR1, ACTN2, ADCY1, ADCY2, ADCY3, ADCY4, ADCY5, ADCY6, ADCY7, ADCY8, ADCY9, ADCYAP1, ADISSP, ADM, ADM2, ADM5, AGRP, AGTRAP, AHCYL1, AKAP12, AKAP5,
AKT1, ANO1, ANXA1, APELA, ARRB2, BCAR1, BCAR3, CA2, CALCA, CALCB, CAMK2A, CCK, CCL1, CCL11, CCL13, CCL14, CCL15, CCL16, CCL18, CCL19, CCL2, CCL22, CCL23, CCL25, CCL26,
CCL3, CCL4L1, CCL7, CCL8, CDC20, CDC42, CGB8, CRH, CX3CL1, CXCL11, CXCL12, CXCL13, CXCL17, CXCL9, DGKA, DGKB, DGKD, DGKE, DGKG, DGKH, DGKI, DGKK, DGKZ, EDN2, ENTREP1,
ESR1, EZR, FLNA, FOXC1, FYN, GAL, GCG, GHRH, GIP, GLRA1, GLRA2, GLRB, GPHA2, GRID1, GRIK3, GRK5, GRP, HCRT, HOMER1, HOMER2, HOMER3, HPGD, IAPP, INSL3, IQGAP2,
ITPR1, ITPR2, JAK2, KCNQ1, LHB, LMBRD2, LOC100423131, LOC100423954, LOC100426537, LOC100430627, LOC114673087, LOC114674119, LOC114675602, LYN, MPL, NMB, NMU, NPPA, NPPB, NPS, NPVF, NPY, NTS, ORAI1, OXSR1,
PALM, PDE6C, PDYN, PENK, PF4, PIK3CB, PLA2G2A, PLCD1, PLCH2, PLEK, PNOC, PPY, PRKACA, PRKACB, PRKACG, PRKAR1A, PRKAR1B, PRKAR2A, PRKAR2B, PRKCB, PRKCG, PRKD1, PRKD2, PRKD3, PRKX,
PSAP, PSAPL1, PTH2, PTK2B, PYY, QRFP, RAP1A, RAP1B, RASGRP4, RBM15, RELA, RGS10, SCG5, SCT, SELE, SH2B3, SIX1, SLC1A1, SMO, SORL1, SPHK1, SPHK2, SPNS2, SRC, SST,
STAT5A, STK39, TAC1, TAC3, TFF2, TGM2, THPO, TMEM116, TRH, TRPM1, UCN, UCN2, VEGFA, VIP, VPS54, WBP1L, WNK1, WNT5A, XCL1, ZDHHC21

Identifier: GO:0007186
Synonyms: G protein coupled receptor protein signaling pathway; G protein coupled receptor protein signalling pathway; G-protein coupled receptor protein signal transduction; G-protein coupled receptor protein signaling pathway; G-protein coupled receptor signalling pathway; G-protein-coupled receptor protein signalling pathway
Parent terms: is a signal transduction
Child terms with annotated genes: sphingosine-1-phosphate receptor signaling pathway (15); G protein-coupled receptor signaling pathway, coupled to cyclic nucleotide second messenger (30); adenylate cyclase-modulating G protein-coupled receptor signaling pathway (226); phospholipase C-activating G protein-coupled receptor signaling pathway (110); G protein-coupled dopamine receptor signaling pathway (18); G protein-coupled acetylcholine receptor signaling pathway (13); G protein-coupled glutamate receptor signaling pathway (14); tachykinin receptor signaling pathway (8); neuropeptide signaling pathway (87); G protein-coupled opsin signaling pathway (4); phospholipase C-inhibiting G protein-coupled receptor signaling pathway (1); phospholipase D-activating G protein-coupled receptor signaling pathway (1); bombesin receptor signaling pathway (2); G protein-coupled purinergic receptor signaling pathway (7); G protein-coupled opioid receptor signaling pathway (8); angiotensin-activated signaling pathway (12); somatostatin receptor signaling pathway (6); cannabinoid signaling pathway (3); complement component C5a signaling pathway (3); cholecystokinin signaling pathway (3); gastric inhibitory peptide signaling pathway (2); thromboxane A2 signaling pathway (1); thyroid-stimulating hormone signaling pathway (1); follicle-stimulating hormone signaling pathway (3); luteinizing hormone signaling pathway (4); apelin receptor signaling pathway (2); leukotriene signaling pathway (5); chemokine-mediated signaling pathway (79); thrombin-activated receptor signaling pathway (10); adrenergic receptor signaling pathway (19); endothelin receptor signaling pathway (10); G protein-coupled receptor signaling pathway involved in heart process (1); calcitonin family receptor signaling pathway (12); G protein-coupled serotonin receptor signaling pathway (16); Rho-activating G protein-coupled receptor signaling pathway (7)
